Organism: Arabidopsis thaliana
Source: Gene Ontology annotations
Aspect: cellular component
Further genes annotated only to more specific terms: 1084
Evidence codes: IBA biological aspect of ancestor; IDA direct assay; IEA electronic annotation

Genes annotated directly (2):
- AT5G66180 (S-adenosyl-L-methionine-dependent methyltransferases superfamily protein): is active in, IBA
- STIPL1 (GC-rich sequence DNA-binding factor-like protein with Tuftelin interacting domain-containing protein): located in, IDA PMID:23110899

Genes annotated directly: located in, IEA (15):
AT3G52630, AT4G18590, AT5G41190, AtCDC48B, AtCDC48C, ATSMC2, CDC48, LINC1, LINC2, LINC3, LINC4, POLD3, RRP41, SMC2, YY1

GO term: nuclear lumen
The volume enclosed by the nuclear inner membrane.
Identifier: GO:0031981
Parent terms: is a intracellular organelle lumen; part of nucleus
Child terms with annotated genes: nuclear exosome (RNase complex) (12); nuclear chromosome (123); nucleoplasm (490); nucleolus (597); nuclear matrix (9); nuclear periphery (10)
